MP_DECREASED_PHOSPHATE_LEVEL
Mus musculus, MSigDB 2026.2.Mm, Mammalian Phenotype Ontology

reduction in the concentration of phosphate (salt or ester of phosphoric acid) in the body

Exact source: MP:0014546

Members (94):
Fads3, Scube3, Nos3, Slc47a1, P3h3, Cyp17a1, Lypd6b, Slc20a2, Enpp1, Casr, Vdr, Dmp1, Rasa1, Micos13, Pcmt1, Arhgap23, Trpv5, Gna11, Srek1, Jup, Rfc5, Atp6v1h, Sema3e, Septin3, Minar2,
Frey1, Drg2, Mtif3, Insyn2b, Gng12, Nherf1, Cdkl2, Aoc1, Sec31b, Nsrp1, Nup62cl, Mr1, Selenbp1, Adam29, Kics2, Boc, Dytn, Ascc3, Timm17b, Slc34a2, Phex, Rnf166, Gnas, Prss2, Cfb,
Skor1, Kcnk1, Gcm2, Mpig6b, Trpm6, Slc5a2, Fsd2, Vegfb, Cyp2ab1, Raver2, Srpx2, Fgf23, Syt7, Cc2d1b, Cyp2r1, Cyp27a1, Fbxo10, Prkab1, Gulo, Chd3, Vangl2, Svep1, Olig1, Traf6, Ftsj1,
Men1, Hip1, Trap1, Hlcs, Rpap3, Cyp27b1, Slc34a1, Jak1, Calcoco1, Aftph, Fam20c, Fgb, Actl6a, Exph5, Umod, Cd55, Csf1, Surf4, Dpp9
